# biological process involved in interaction with symbiont

Organism: Dictyostelium discoideum
Source: Gene Ontology annotations
Aspect: biological process
Evidence codes: IDA direct assay; IMP mutant phenotype

An interaction between two organisms living together in more or less intimate association. The term symbiont is used for the smaller (macro) of the two members of a symbiosis; the various forms of symbiosis include parasitism, commensalism and mutualism.

Genes annotated directly (6):
- racE (Rho GTPase): acts upstream of or within, IMP PMID:37754562
- adcB (C2 calcium-dependent membrane targeting domain-containing protein): acts upstream of or within, IMP PMID:37754562
- lst8 (WD40 repeat-containing protein): acts upstream of or within, IMP PMID:37754562
- grlD (G-protein-coupled receptor family 3 protein 4): acts upstream of or within, IMP PMID:37754562
- I6KA (inositol phosphate kinase): acts upstream of or within, IMP PMID:37754562
- cadA (calcium-dependent cell adhesion molecule-1): acts upstream of or within, IDA PMID:31355329

Further genes annotated to more specific terms (2):
dscA-1 dscA-2

Identifier: GO:0051702
Parent terms: is a biological process involved in symbiotic interaction
Child terms with annotated genes: lectin-induced modified bacterial internalization (2)
